# proteolysis (GO:0006508)

Organism: Caenorhabditis elegans
Source: WormEnrichr library Coexpression Predicted GO Biological Process 2018
Set type: genes predicted for the term from their co-expression with genes already linked to it

Genes (199):
pcp-1 hacl-1 csq-1 mlc-1 dhs-28 acox-1.5 sma-5 elo-6 K02F3.2 ctsa-1.2 fbl-1 nhx-8 vha-16 gly-5 famk-1 srdh-1 cpz-2 itr-1 Y38F2AR.12 ltah-1.2 gcp-2.1 saeg-1 elo-5 pept-3 C14H10.3
bckd-1B fshr-1 cpr-5 spl-1 gtl-1 hxk-2 catp-7 endu-2 rhr-1 Y32F6B.1 gta-1 trak-1 sdha-1 R102.4 cnnm-2 nuo-5 Y32F6A.5 abt-4 K07E3.4 elo-2 gpd-2 F56F10.1 strt-10 dpyd-1 vha-4
tpi-1 hpd-1 Y51A2D.13 bli-3 aagr-1 mlt-7 nhr-80 fat-4 cpr-4 mxl-3 AC3.5 sptl-1 inx-16 asp-3 pod-2 Y41D4A.4 act-5 amt-4 C31H5.6 fut-8 ech-5 slc-36.2 aat-6 R09F10.1 acs-1
nspg-6 unc-54 acox-1.4 F35C8.5 R07E3.1 aman-3 C04E12.4 kcc-2 asm-2 nduf-9 zipt-2.1 ctsa-2 pmt-1 mrp-3 alp-1 T16G12.1 Y32F6A.4 oatr-1 acox-1.6 vha-20 C38H2.2 nhx-2 aagr-2 nkb-3 haf-9
erm-1 pgp-11 tmem-135 W02B12.1 sma-10 mans-2 got-1.2 vha-6 adt-2 fat-2 pcp-3 him-4 smp-2 asp-1 prdh-1 nep-2 mrp-1 pgp-3 gpd-3 ctsa-3.1 ceh-18 gon-1 apy-1 bar-1 gcy-28
Y47G6A.19 pah-1 dhcr-24 C01B10.3 acl-7 fozi-1 gba-1 Y16B4A.2 aqp-7 C49C3.9 pbo-4 men-1 gba-4 hyl-2 asp-2 daf-22 asp-6 aldo-1 kat-1 cyp-35A2 haf-4 zipt-13 K12H4.7 tdo-2 fce-1
alh-8 pmt-2 ldp-1 cdr-2 pept-1 pcp-2 F32H5.1 gcy-12 asb-2 Y47G6A.5 kcc-1 B0303.11 unc-27 tnt-2 fat-6 C26B9.5 haao-1 Y105C5A.24 C18B2.5 snf-3 vha-5 cept-1 bcat-1 Y7A5A.1 pcp-4
cyp-33C9 F19C7.2 elo-3 sulp-7 bas-1 cpna-1 lev-11 klf-1 hphd-1 abhd-3.2 ctsa-1.1 catp-5 ZC434.9 ncr-1 vha-12 lipl-5 lfe-2 eelo-2 nas-37 asp-5 ctsa-4.1 gas-1 nhr-8 rpsa-1
